Disease: congenital stationary night blindness 1B
Species: Danio rerio
Database: Alliance of Genome Resources disease annotations
Description: A congenital stationary night blindness characterized by autosomal recessive inheritance that has material basis in mutation in the GRM6 gene on chromosome 5q35.
Identifier: DOID:0110865
Synonyms: congenital stationary night blindness 1B autosomal recessive; congenital stationary night blindness, type 1B; CSNB1B
Parent terms: is a congenital stationary night blindness; is a autosomal recessive disease
Evidence codes: IEA electronic annotation

Associated genes (2):
- grm6b (glutamate metabotropic receptor 6b): implicated via orthology, IEA based on GRM6 (Hsa), Grm6 (Mmu)
- grm6a (glutamate metabotropic receptor 6a): implicated via orthology, IEA based on GRM6 (Hsa), Grm6 (Mmu)
